ABCA6 (Homo sapiens): relations recorded in MSigDB transcription factor motif sets

ABCA6 has its expression controlled by CEBPB; FOXJ1; FOXO1 [PMID 24028821]; FOXO4; HNF4A; PAX2; SRY.